Organism: Gallus gallus
Source: Gene Ontology annotations
Aspect: molecular function
Evidence codes: IBA biological aspect of ancestor; IEA electronic annotation

Genes annotated directly (1):
- MMAB (metabolism of cobalamin associated B): enables, IBA; IEA

GO term: corrinoid adenosyltransferase activity
Catalysis of the reaction: 2 ATP + 2 corrinoid + reduced [electron-transfer flavoprotein] = 2 adenosylcorrinoid + 3 H+ + oxidized [electron-transfer flavoprotein] + 2 triphosphate. The corrinoid can be cob(II)yrinate a,c diamide, cob(II)inamide or cob(II)alamin.
Identifier: GO:0008817
Parent terms: is a transferase activity, transferring alkyl or aryl (other than methyl) groups
